nucleosome organization
Macaca mulatta, Gene Ontology annotations

A process that is carried out at the cellular level which results in the assembly, arrangement of constituent parts, or disassembly of one or more nucleosomes.

Identifier: GO:0034728
Synonyms: nucleosome organisation
Parent terms: is a chromatin remodeling; is a protein-DNA complex organization
Child terms with annotated genes: nucleosome assembly (55); nucleosome disassembly (8)
Aspect: biological process
Evidence codes: IBA biological aspect of ancestor; IEA electronic annotation

Genes annotated directly (6):
- CHD1 (chromodomain helicase DNA binding protein 1): involved in, IBA
- CHD2 (chromodomain helicase DNA binding protein 2): involved in, IBA
- MCM3AP (minichromosome maintenance complex component 3 associated protein): involved in, IEA
- SETD2 (SET domain containing 2, histone lysine methyltransferase): involved in, IEA
- SUPT16H (SPT16 homolog, facilitates chromatin remodeling subunit): involved in, IEA
- SUPT6H (SPT6 homolog, histone chaperone and transcription elongation factor): involved in, IBA

Further genes annotated to more specific terms (60):
- H1-10 (H1.10 linker histone)
- NAP1L1 (nucleosome assembly protein 1 like 1)
- H1-1 (H1.1 linker histone, cluster member)
- H1-6 (H1.6 linker histone, cluster member)
- LOC115945174 (histone H3.1)
- F7FNY0
- HMGB1 (high mobility group box 1)
- PADI4 (peptidyl arginine deiminase 4)
- NAP1L3 (nucleosome assembly protein 1 like 3)
- HMGB2 (high mobility group box 2)
- TSPYL6 (TSPY like 6)
- GRWD1 (glutamate rich WD repeat containing 1)
- MACROH2A1 (macroH2A.1 histone)
- TSPY2 (testis-specific Y-encoded protein 2)
- MPO (myeloperoxidase)
- TSPYL2 (TSPY like 2)
- LOC115945175 (histone H4)
- H1-2 (H1.2 linker histone, cluster member)
- NPM1 (nucleophosmin 1)
- H1-4 (H1.4 linker histone, cluster member)
- SSRP1 (structure specific recognition protein 1)
- LOC706480
- TSPYL1 (TSPY like 1)
- CHAF1A (chromatin assembly factor 1 subunit A)
- TSPY3 (testis-specific Y-encoded protein 3)
- POLE3 (DNA polymerase epsilon 3, accessory subunit)
- HP1BP3 (heterochromatin protein 1 binding protein 3)
- KAT6B (lysine acetyltransferase 6B)
- BAZ1A (bromodomain adjacent to zinc finger domain 1A)
- A0A5F7ZRK6
- RSF1 (remodeling and spacing factor 1)
- SART3 (spliceosome associated factor 3, U4/U6 recycling protein)
- H1-5 (H1.5 linker histone, cluster member)
- TSPYL5 (TSPY like 5)
- NAP1L2 (nucleosome assembly protein 1 like 2)
- H3-4 (H3.4 histone, cluster member)
- KAT6A (lysine acetyltransferase 6A)
- SET (SET nuclear proto-oncogene)
- TSPYL4 (TSPY like 4)
- H2BC1 (H2B clustered histone 1)
- LOC115945177 (histone H3.2)
- CHAF1B (chromatin assembly factor 1 subunit B)
- A0A1D5R8H9
- CHRAC1 (chromatin accessibility complex subunit 1)
- H1-8 (H1.8 linker histone)
- H2AB3 (H2A.B variant histone 3)
- A0A1D5RGZ7
- NAP1L4 (nucleosome assembly protein 1 like 4)
- H1-3 (H1.3 linker histone, cluster member)
- DNAJC9 (DnaJ heat shock protein family (Hsp40) member C9)
- ATAD2B (ATPase family AAA domain containing 2B)
- SMARCA5 (SWI/SNF related, matrix associated, actin dependent regulator of chromatin, subfamily a, member 5)
- SOX9 (SRY-box transcription factor 9)
- H1-0 (H1.0 linker histone)
- SPTY2D1 (SPT2 chromatin protein domain containing 1)
- MACROH2A2 (macroH2A.2 histone)
- NAP1L5 (nucleosome assembly protein 1 like 5)
- ATAD2 (ATPase family AAA domain containing 2)
- TNP1 (transition protein 1)
- SHPRH (SNF2 histone linker PHD RING helicase)
